Organism: Mus musculus (genes given as human orthologs)
Source: Harmonizome dataset Allen Brain Atlas Adult Mouse Brain Tissue Gene Expression Profiles
Set type: tissue
Association: gene-tissue associations by differential expression of gene across tissues
Measurement: gene expression by in situ hybridization

High expression (272):
GTF2H4, VWDE, RPGR, SYCP1, FKBP10, OR52I2, MAP3K21, MEX3D, IL9R, THOC1, AMN, TUBA1B, DUSP12, GK, CTRC, CAVIN4, C4orf51, TMEM132C, RGR, PRMT7, CLPTM1L, MRGPRF, BLM, RECQL, IL5,
GTSF1L, BPIFB3, TSPO2, RNASE10, SLC22A2, OAZ3, ARHGAP29, MBOAT1, GHDC, TXK, THAP7, ABCA1, PMS1, CDK1, CAMSAP1, VPS50, PABPC4L, TEDDM1, PLA2G1B, SLCO1B3, VWCE, GAL3ST4, STX2, NLRP4, SHD,
TRMT13, NELL1, GBP6, HSF2BP, ZBTB6, TRPA1, DNAJC3, C9orf152, PHEX, NCAPG, ELF2, IL38, LCA5L, TRMT10B, INTS4, KIRREL1, TMEM45B, TOR1B, TH, C18ORF21, EIF3L, LYPD8, RIBC1, OR4K2, UTP11,
CGA, MEX3C, OTOP3, TCF7L1, SNAPC5, IRF6, RNASEH2B, CLEC14A, FAM76B, IL12A, HEPHL1, GFRA4, ITGAE, ZYG11A, KRT31, SURF6, CBLN2, SLC8B1, STAG3, GRK6, RUNDC3B, RNASE12, CTLA4, SIN3A, RNF19A,
BRI3BP, WDR38, TSGA13, GGPS1, KLHL25, CTPS1, IL7R, SLC38A11, HNF4G, MEFV, ASPRV1, RAB38, UBE3D, LBR, PNCK, ATM, TMEM82, RHBDL2, BARX1, NSMCE2, KIZ, SPATS1, WFDC1, NUP210L, TMC5,
TNNT1, ADGRF5, BTBD6, SACK1F, ARFGAP2, PPIF, MYO15A, PCDHGB3, ATP9A, TMEM170A, KRT79, FILIP1L, SDHAF2, DEPDC1B, C21orf91, CNGA2, TBC1D22A, LCP2, UGT1A1, RC3H1, TNF, XRCC2, OSER1, B3GALT4, CENATAC,
SFTPD, BICDL2, DDX4, C1orf185, POU4F3, CSRP1, EHF, G3BP2, TUBB2A, TFF1, GUCY2C, RAD54L2, NUDT11, WIPI1, PLEC, LPO, ZNF35, B3GNT4, REEP2, APBB1IP, SUGT1, IFT57, PDCD1, GOLGA7, NUP37,
SLC10A6, CTSF, ACE2, LRFN3, CBX1, DSG4, PQBP1, PCSK4, MYNN, UBE2I, STPG4, ZNF420, SLC45A1, TDRD6, DNAH8, TKTL2, CCDC87, RLN3, DDX24, C2CD3, RHOB, SLC25A38, AGO2, HOXC11, ZSCAN21,
ACTL9, IRF2, ERCC6L2, DPY19L4, SPATA4, PGM5, PLXNB3, NFYC, OR51B6, CD300LG, NUP85, SAMD4A, GJB3, TCF7L2, GFOD2, COL24A1, SHISA2, C6orf120, SPESP1, PHF12, CFAP53, SLC6A3, SRFBP1, WNT3A, LSM11,
SPNS3, APOA1, SEMA3F, SERPINB4, VAC14, BEND7, OVCA2, TMEM26, MICAL2, GIP, LYZL1, CD93, KRT16, CBLN4, TERF2IP, LHFPL4, TTC21B, SNAI3, ZNF416, ZFAT, GALK2, TRIM47, BANF2, TGFBR1, RRAD,
VASH2, PPIE, HAS2, DESI1, POR, CDC37, YBEY, PCGF5, PTGES3L, ARHGAP30, OLIG1, NCBP3, H2AJ, PRDM6, CFAP221, TRIM59, MOV10, LIX1, ANKRD26, FPR2, DUOX1, ANKRD16

Low expression (341):
ZNF408, RGSL1, GLOD5, HOXB1, OR51I2, HOXD13, PIK3C2A, OR10A2, VRTN, CD84, SPMIP8, C2orf81, PDE6H, GEMIN5, P2RX2, DNAH6, SPMAP2L, PIGF, RB1CC1, SLC67A2, TAS2R38, PRSS38, B3GALT1, HSD17B14, PCLAF,
CDCA2, RGS18, OR1S1, RHOC, CXCR1, BOC, PSMD8, ZFC3H1, ANKRD60, SP8, THUMPD2, LIPH, OR56A4, WBP2NL, ALPG, C12orf60, CYP2C18, ELF3, ELOVL2, SRSF9, CFAP58, TIGD4, LEP, BMP3, CCDC178,
ALPK2, HYKK, CD300LF, C20orf173, RPL3L, FSIP1, CALR3, KCTD20, MRGPRX3, FILIP1, MORN5, KLHL32, BYSL, CKAP2L, RIPK2, MFRP, GATA6, CELA2A, PCDHGB1, LRRC43, TXLNG, DUSP2, NEK8, CCDC38, DTL,
ATL2, SERPINA5, RHBDD1, BIRC3, AOC3, HEBP2, OR1D2, ASTE1, SCGB3A2, EXOC5, SMOC2, ADRA2C, ENGASE, METTL4, B3GNT7, GIMAP4, FAM162B, DNASE1L1, MBD2, VEGFD, KRT71, ASB2, PRPSAP1, MNX1, TM7SF2,
PGR, USP53, RNF41, FOLR1, ZNF799, GPR156, OR9Q1, KATNBL1, ADH1C, COX4I2, BRCC3, ALPK3, CCDC122, CEACAM19, SLC22A24, GALNT7, GRPEL2, SLC2A2, UTS2B, HSF2, EBPL, FSCN3, NOTCH4, QRICH2, BOLA1,
GRM6, CCDC185, MYCBP, HOXA6, ZNF652, NANOG, PILRB, GRM2, MARS2, SPINK8, SCN3A, CRYBG2, MIER3, UAP1L1, TNIP3, SNRNP35, FKBP11, TBX21, LRRC36, CETN3, BCLAF3, BBS10, SRL, IGSF5, FARP1,
GFRAL, C1orf115, THADA, ZNF865, OR4D6, ABHD14A, VEPH1, ATF1, SHLD1, TECTA, GREB1L, SLC24A4, MSH5, CCL3L3, PAK6, MRPL24, METTL18, PROK2, PCDHGB6, C22orf23, DDX3Y, DNAAF6, POU2F3, CCDC73, PAX7,
CA1, PLCB2, LRRC73, GNAI3, SURF4, BPIFA3, GJD4, OR13G1, MYL1, EPHX1, TRAPPC3L, MIER2, OAS2, TERF2, MAP3K19, ACRV1, TEX36, IFNE, SLC2A10, KRT75, MEOX1, AKR1B1, CATSPER3, POLD4, APOH,
CABYR, RANBP6, XKR9, KDM6A, SOX6, SHCBP1L, ABHD2, TMEM52, IL36B, STX12, SYCE1, QTRT1, UGGT2, SEC22A, KRT73, FCHO2, SRSF11, C2orf80, NAGK, C2orf68, TMEM121, SIT1, PHYKPL, EID2B, STAG2,
DIP2C, PJVK, SYNC, SDR42E1, LGALS3, HSPG2, SDF2L1, GREM1, BLOC1S3, FAM169A, ZNF503, PKD2L2, KCTD21, KRT1, MORC2, TAL2, ACADM, IL5RA, DDX11, CDC42BPG, ZFP2, KLF11, IL2RA, OR10Q1, VIPR2,
ADTRP, GADD45B, NHEJ1, FUT4, DOCK7, C12orf71, REG1A, COA4, LRCOL1, KLK14, MAGEB5, NUBP2, SPACA9, TRIP6, ROCK1, ZNF879, SLC35D1, SLC44A5, ACTL6A, TBX15, RNF19B, HEG1, NSUN6, CIDEB, KDM5D,
BAZ1A, PRMT6, EFHC1, GPX1, TTK, RHOF, TBC1D8B, CTXN2, DGKZ, LTC4S, ALDH16A1, CEP89, ASPM, PPEF1, IGSF6, SATB2, SPAG16, LAT2, BLOC1S1, SUSD4, XDH, CEP192, MGAT2, CHMP2B, CABCOCO1,
OR6B1, MIDN, ZNF628, ACTL7B, NFAM1, PRR16, TCOF1, ADAMTSL2, SCN9A, MAP9, DENND3, RNF144A, ZNF251, CDC73, PTGER1, DHX40, MYLK3, BSDC1, RCOR2, ONECUT2, DNTTIP2, FST, ODAD1, IFIT1, MEIG1,
ZBTB37, ZNF627, HUNK, ASB14, POLL, SLC35F6, LOC100130301, RNF186, NANOS2, SLC39A12, ZDHHC18, DPP3, MKKS, CEP55, GP9, PSEN2

Gene set: intermediate stratum of p2Lim
